Organism: Mus musculus
Source: MSigDB 2026.2.Mm, GO biological process

Members (8):
- Akap9 (A kinase anchor protein 9)
- Palm (paralemmin)
- Gabbr1 (gamma-aminobutyric acid type B receptor subunit 1)
- Adgrv1 (adhesion G protein-coupled receptor V1)
- Akap6 (A kinase anchor protein 6)
- Akap5 (A kinase anchor protein 5)
- Npr3 (natriuretic peptide receptor 3)
- Hrh3 (histamine receptor H3)

Gene list: GOBP_NEGATIVE_REGULATION_OF_ADENYLATE_CYCLASE_ACTIVITY
negative regulation of adenylate cyclase activity
Exact source: GO:0007194
